microRNA set: RALBP1
Species: Homo sapiens
Database: miEAA, miRTarBase mature

microRNAs (25):
hsa-miR-10a-5p, hsa-miR-10b-5p, hsa-miR-125a-5p, hsa-miR-185-5p, hsa-miR-1914-5p, hsa-miR-298, hsa-miR-3150b-3p, hsa-miR-3158-5p, hsa-miR-4306, hsa-miR-4418, hsa-miR-4428, hsa-miR-4481, hsa-miR-4640-5p, hsa-miR-4644, hsa-miR-4693-3p, hsa-miR-4726-5p, hsa-miR-4745-5p, hsa-miR-4784, hsa-miR-509-3-5p, hsa-miR-509-5p, hsa-miR-5192, hsa-miR-615-3p, hsa-miR-6508-3p, hsa-miR-6758-5p, hsa-miR-6856-5p
